Gene list: PDZD8
Species: Homo sapiens
Database: Harmonizome dataset Pathway Commons Protein-Protein Interactions
Description: PDZ domain containing 8.  (NCBI Entrez Gene Database, 118987)
Link: http://www.ncbi.nlm.nih.gov/gene/118987
Set type: interacting protein
Association: protein-protein associations from low-throughput or high-throughput protein-protein interaction data
Measurement: association by data aggregation

Genes (621):
ABI1, ABR, ACADVL, ACAP2, ACBD5, ACP1, ACSF2, ACSL3, ACSL5, ACTB, ADAP1, ADD1, ADD3, ADRM1, AGK, AGPS, AHNAK, AIP, AKT1, ALDH1B1, ANAPC7, ANKFY1, ANXA6, ANXA9, AP1B1,
AP1S1, AP2A1, AP2A2, AP2B1, AP2M1, AP3B1, AP3D1, AP3M1, AP3S1, APPL2, ARAF, ARAP3, ARCN1, ARF3, ARF4, ARF5, ARF6, ARFGEF1, ARFGEF2, ARFRP1, ARHGAP1, ARHGAP17, ARHGAP18, ARHGAP8, ARHGEF1,
ARHGEF10L, ARHGEF2, ARHGEF26, ARL1, ARL15, ARL2, ARL5A, ARL6IP1, ARL8B, ATG3, ATP1A1, ATP6V0C, ATP6V1A, ATP6V1B2, ATP6V1C2, ATP6V1D, ATP6V1E1, ATP6V1H, ATR, B3GAT3, BAIAP2, BARD1, BCAP31, BIN1, BLOC1S1,
BLOC1S2, BLOC1S4, BNIP1, BZW1, BZW2, CAB39, CALM1, CALR, CAPZA1, CAPZB, CASK, CD9, CDC23, CDC42, CDC42BPB, CDC42BPG, CDC42SE2, CDH1, CDIPT, CDK1, CDK11A, CDK5, CFL1, CHEK1, CHMP2A,
CHMP4B, CHMP6, CHP1, CIB1, CISD2, CKAP5, CLASP2, CLCN7, CLIC1, CLN5, CLPB, CLTA, CLTC, CNN2, CNOT9, COG3, COG4, COG5, COPA, COPB1, COPB2, COPE, COPZ1, CPLX1, CPT1A,
CSE1L, CSNK1D, CSNK2A2, CTNNB1, CTNND1, CTSA, CUL3, CUX1, CYFIP1, CYTH1, CYTH2, CYTH3, DCTN2, DGKQ, DIAPH1, DNM1L, DNM2, DOCK1, DOCK5, DOP1B, DRG1, DSTN, DTNBP1, DTYMK, DUSP23,
DUSP3, DYNC1H1, DYNC1I2, DYNC1LI1, DYNC1LI2, DYNLL1, DYNLRB1, ECPAS, ECSIT, EGFR, EHD1, EHD4, ELAVL1, ELMO3, EPB41L2, EPB41L5, EPCAM, EPHB2, ERAP1, ERBB3, ERBIN, ERGIC1, ERGIC2, ERLIN2, ESYT1,
ETHE1, EXOC1, EXOC2, EXOC3, EXOC4, EXOC5, EXOC6, EXOC7, EXOC8, EXPH5, FANCI, FAR2, FASN, FDFT1, FERMT1, FGD3, FGD4, FIG4, FLII, FNBP1L, FNTA, G3BP1, G6PD, GADD45GIP1, GALC,
GAPDH, GAPVD1, GBA1, GBF1, GCN1, GDI2, GM2A, GNA11, GNAQ, GNPAT, GOLGA7, GOLIM4, GOLPH3, GOLPH3L, GOLT1B, GOPC, GOSR1, GOSR2, GPRC5A, GRTP1, GSK3B, GTPBP1, HADHA, HADHB, HAUS1,
HAUS3, HAX1, HGS, HIP1, HIP1R, HLA-A, HLA-B, HLA-H, HOOK1, HOOK2, HSD17B4, HSDL2, HTT, ILK, IQGAP1, IRF9, IST1, ITGA6, ITGB1, ITGB4, ITPK1, JAK1, KHDRBS1, KIF11, KIF5B,
KLC1, KLC2, KLC4, KNTC1, KPNB1, KRAS, LAMP1, LAMP2, LAMTOR3, LANCL1, LBR, LDHA, LEMD3, LGALS3, LGALS4, LIN7C, LLGL2, LRBA, LRPPRC, LRRC59, LSG1, LYN, MAD2L1, MAP1S, MAP2K2,
MAP2K3, MAP2K4, MAPK1, MAPK13, MAPK14, MAPK3, MAPK8, MAPKAPK2, MARCKSL1, MCM2, MOB1B, MON2, MOSPD2, MTOR, MVB12A, MVP, MX1, MYH14, MYH9, MYO18A, MYO1E, MYO6, MYOF, NAA15, NAAA,
NACA, NAGLU, NAPA, NAPG, NCAPG, NCSTN, NEDD1, NEK6, NEK9, NEU1, NF1, NF2, NIBAN2, NIPSNAP1, NIPSNAP2, NKIRAS2, NRAS, NSDHL, NSF, NTPCR, NUDC, NUDT4, OSBP, OSBPL11, OSBPL3,
OSBPL8, OXSR1, PACSIN2, PCTP, PCYOX1, PDCD4, PDS5A, PDS5B, PFKL, PFKP, PGAM1, PGAM5, PHB1, PHGDH, PHLDA2, PHLDA3, PHLDB1, PICK1, PIGS, PIK3R1, PIK3R4, PITPNA, PITPNB, PITPNM1, PKM,
PKN2, PLA2G4A, PLEK2, PLEKHA1, PLEKHF2, PLIN3, PLLP, PLS1, PMF1, POTEE, PPM1B, PPP1CA, PPP2R1B, PPP2R2A, PPT1, PRKAA1, PRKAB1, PRKAG1, PRKAR2A, PRKDC, PSAP, PSEN1, PTGES2, PTK2, PTK2B,
PTP4A1, PTPN1, PTPN6, PTPN9, RAB11A, RAB13, RAB18, RAB1A, RAB1B, RAB20, RAB21, RAB25, RAB2A, RAB35, RAB3GAP2, RAB43, RAB5A, RAB5B, RAB6A, RAB7A, RAB8A, RAB9A, RABL2A, RABL6, RAC1,
RAC2, RALA, RALB, RAN, RANBP1, RANGAP1, RAP1A, RAP1GDS1, RAP2B, RB1, RBX1, REPS1, RHEB, RHOA, RHOF, RHOG, RHOT1, RHOT2, RIC8A, RIN1, RINT1, RMND1, ROCK1, RPN1, RPN2,
RPS6KA1, RPS6KA3, RPS6KA4, RPS6KA5, RRAS, RRAS2, RSU1, RUFY1, SACM1L, SAR1A, SARNP, SCAMP1, SCAMP2, SCAMP3, SCAMP4, SCARB2, SCCPDH, SCFD2, SCP2, SCYL1, SDF4, SEC22B, SEC31A, SEC61A1, SEC61B,
SEC61G, SEL1L, SELENBP1, SEPTIN10, SEPTIN11, SEPTIN2, SEPTIN7, SEPTIN8, SEPTIN9, SFT2D2, SFXN1, SGK3, SGPL1, SH2D3A, SH3BP1, SH3GL2, SH3GLB1, SH3GLB2, SHD, SIGMAR1, SKP1, SLC25A1, SLC25A24, SLC25A3, SLC25A5,
SLC30A9, SMAD2, SMAD4, SMC1A, SMC3, SMC4, SNAP23, SNAP29, SNAPIN, SNF8, SNTB2, SNX1, SNX12, SNX13, SNX14, SNX15, SNX17, SNX2, SNX27, SNX3, SNX4, SNX5, SNX6, SNX7, SNX8,
SNX9, SPC25, SPTAN1, SPTBN1, SQOR, SRP54, SRP72, SRP9, SRPK1, SSRP1, STAM, STARD10, STARD7, STAT1, STAT3, STAT5A, STAT5B, STAT6, STEAP3, STK38, STK39, STOML2, STX12, STX17, STX18,
STX3, STX4, STX5, STX7, STXBP2, STXBP3, STXBP5, SYK, SYNJ2BP, TAGLN2, TAOK1, TAOK3, TAP1, TAP2, TBC1D1, TBC1D10B, TBC1D15, TBC1D17, TBC1D4, TBC1D9B, TELO2, TFRC, TGFBRAP1, TJP2, TLN1,
TM9SF1, TMED1, TMEM109, TMEM33, TMOD2, TMOD3, TNFAIP8, TNK1, TPD52, TPD52L2, TPM3, TRAPPC3, TRAPPC4, TRAPPC5, TRIM28, TSC1, TSG101, TSPAN8, TTC19, TTC39B, TTI1, TUBGCP2, TXLNA, UBC, UBE2N,
UCK2, UNC93B1, URGCP, USE1, USO1, USP9X, VAC14, VAMP3, VAPA, VAPB, VASP, VPS11, VPS16, VPS18, VPS25, VPS26A, VPS28, VPS29, VPS33A, VPS33B, VPS35, VPS36, VPS37B, VPS39, VPS45,
VPS51, VPS52, VRK1, VSNL1, VTA1, WASH2P, WASHC4, WASHC5, WDFY1, WDFY3, WLS, XPO1, XPO4, XPO7, XPOT, YIF1A, YKT6, ZC3H15, ZFPL1, ZW10, ZWILCH
